Transcription factor: EGR3 (early growth response 3) (part 7 of 8)
Species: Homo sapiens
Database: UniBind robust binding sites
Method: ChIP-seq peaks with a well-placed motif match, within 1000 bases of a transcription start site; from most of the collection's experiments

Genes with a site, most supported first, continued:
OTULINL, OTULIN, OTULIN-DT, ANKH, ENSG00000272057, FBXL7, MARCHF11, ENSG00000250448, AC020980.1, ZNF622, ENSG00000289112, RETREG1, RETREG1-AS1, AC022113.1, MYO10, BASP1, BASP1-AS1, LOC646012, AC026785.3, GUSBP1, CDH10, PURPL, AC099517.1, CDH6, C5orf22,
DROSHA, PDZD2, AC022447.2, MIR4279, GOLPH3, ENSG00000272086, RPL27P10, MTMR12, ZFR, SUB1, NPR3, TARS1, ENSG00000249572, ADAMTS12, AMACR, ENSG00000289791, RAI14, AC025754.1, TTC23L, TTC23L-AS1, RAD1, BRIX1, DNAJC21, PRLR, SPEF2,
UGT3A2, SKP2, LMBRD2, NADK2, SLC1A3, SLC1A3-AS1, NIPBL, NIPBL-DT, CPLANE1, CPLANE1-AS1, RNU7-75P, NUP155, ENSG00000248216, GDNF, ENSG00000248587, ENSG00000276332, EGFLAM, EGFLAM-AS5, LIFR, LIFR-AS1, OSMR, ENSG00000249740, AIG1P1, RICTOR, ENSG00000289196,
DAB2, ENSG00000289699, INTS6P1, PTGER4, ENSG00000289540, TTC33, PRKAA1, ENSG00000288911, RPL37, PLCXD3, OXCT1, ENSG00000248668, RIMOC1, FBXO4, GHR, ENSG00000270513, AC008945.1, SELENOP, ENSG00000177738, ENSG00000251131, ANXA2R, NIM1K, HMGCS1, TMEM267, AC114956.3,
C5orf34, AC114956.1, PAIP1, NNT, ENSG00000248092, FGF10, FGF10-AS1, MRPS30, MRPS30-DT, EMB, PARP8, ENSG00000289056, AC008808.2, ISL1-DT, ISL1, PELO, ITGA1, PELO-AS1, ITGA2, MOCS2, MOCS2-DT, FST, NDUFS4, ARL15, ENSG00000288957,
ENSG00000249069, SNX18, ESM1, CDC20B, MIR449C, MCIDAS, CCNO, CCNO-DT, MTREX, DHX29, LOC100419851, PLPP1, SLC38A9, ENSG00000251368, IL6ST, IL6ST-DT, RNA5SP184, ANKRD55, ENSG00000248727, MAP3K1, SETD9, AC008937.1, MIER3, GPBP1, ENSG00000289152,
PLK2, LINC02108, RAB3C, PDE4D, PDE4D-AS1, DEPDC1B, ENSG00000287434, ELOVL7, ERCC8, NDUFAF2, SMIM15, ENSG00000251279, LINC02057, ZSWIM6, ENSG00000288936, LINC03152, KIF2A, ENSG00000288643, DIMT1, IPO11, RNF180, RGS7BP, SHISAL2B, SREK1IP1, CWC27,
ADAMTS6, PPWD1, CENPK, TRIM23, TRAPPC13, SHLD3, NLN, SGTB, ERBIN, ENSG00000269961, SREK1, AC025442.1, ENSG00000248846, LOC105379003, MAST4, ENSG00000229666, ENSG00000273860, AC024581.1, LINC02219, PIK3R1, ENSG00000248884, AC010280.1, AC093523.1, SLC30A5, CCNB1,
AC010273.2, CENPH, ENSG00000280187, KGD4, CDK7, CCDC125, ENSG00000215006, AK6, RAD17, TAF9, MARVELD2, OCLN, RNU6-724P, GTF2H2C, ENSG00000250387, BDP1, CARTPT, MAP1B, ENSG00000285804, MRPS27, PTCD2, LINC02056, TNPO1, ENSG00000249085, FCHO2,
ENSG00000272081, TMEM171, LOC340090, ENSG00000249743, FOXD1, ENSG00000251604, LINC01386, BTF3, ENSG00000272525, ANKRA2, UTP15, ARHGEF28, ENSG00000249293, ENSG00000288883, HEXB, ENC1, NSA2, GFM2, FAM169A, ENSG00000271714, ENSG00000249157, GCNT4, ANKRD31, HMGCR, AC008897.2,
CERT1, POLK, RNU7-175P, ANKDD1B, POC5, SV2C, ENSG00000248127, IQGAP2, IQGAP2-AS1, F2RL2, F2R, ENSG00000225407, F2RL1, ENSG00000289924, S100Z, AGGF1, ENSG00000285000, ZBED3, ZBED3-AS1, PDE8B, WDR41, TBCA, AC108482.2, AP3B1, SCAMP1,
SCAMP1-AS1, LHFPL2, ARSB, JMY, HOMER1, TENT2, AC008496.3, LINC01455, MTX3, THBS4, THBS4-AS1, SERINC5, ENSG00000288741, ZFYVE16, ENSG00000289317, FAM151B, FAM151B-DT, ANKRD34B, MSH3, DHFR, RASGRF2, ENSG00000251450, ENSG00000251001, CKMT2, ZCCHC9,
CKMT2-AS1, ACOT12, SSBP2, AC026726.1, ATG10, XRCC4, TMEM167A, VCAN, RN7SKP295, COX7C, RASA1, CCNH, ENSG00000285190, ENSG00000289462, TMEM161B, TMEM161B-DT, MIR9-2, MEF2C-AS2, ENSG00000245526, ENSG00000289008, MEF2C, MEF2C-AS1, AC093510.2, CETN3, CETN3-AS1,
POLR3G, MBLAC2, LYSMD3, ADGRV1, AC123595.1, AC123595.2, LUCAT1, ARRDC3-AS1, ARRDC3, NR2F1, MIR2277, ENSG00000287180, POU5F2, AC108102.1, ARB2A, ARB2A-DT, SLF1, KIAA0825, AC025766.1, MCTP1, ARSK, SKIC3, RFESD, RHOBTB3, GLRX,
GGCTP1, ELL2, AC104123.1, FABP5P5, MIR583HG, MIR583, PCSK1, CAST, AC020900.1, ERAP1, LNPEP, AC009126.1, ENSG00000251513, LIX1, RIOK2, AC008883.3, RGMB, AC008522.1, CHD1, LOC100289230, ENSG00000249515, ENSG00000250391, LOC105379100, FAM174A, FAM174A-DT,
ST8SIA4, ENSG00000289912, SLCO4C1, PAM, GIN1, PPIP5K2, MACIR, PDZPH1P, NUDT12, EFNA5, ENSG00000272523, ENSG00000289260, PJA2, MAN2A1, SLC25A46, TSLP, WDR36, AC008572.1, CAMK4, ENSG00000288965, STARD4, STARD4-AS1, NREP, ENSG00000224032, SNORA13,
EPB41L4A, EPB41L4A-DT, APC, REEP5, DCP2, MCC, YTHDC2, KCNN2, TRIM36, PGGT1B, AC008494.3, CCDC112, LOC105379130, FEM1C, TICAM2, ENSG00000249249, TMED7, TMED7-TICAM2, CDO1, ATG12, AP3S1, ENSG00000185641, COMMD10, ENSG00000271918, SEMA6A,
SEMA6A-AS1, SEMA6A-AS2, DTWD2, DMXL1, ENSG00000249494, TNFAIP8, HSD17B4, PRR16, SRFBP1, LOX, SNCAIP, ENSG00000272139, SNX2, SNX24, ENSG00000249996, PRDM6, PRDM6-AS1, KRT8P33, CEP120, CSNK1G3, ENSG00000288766, ENSG00000249112, AC113398.2, ZNF608, ENSG00000248752,
GRAMD2B, ALDH7A1, PHAX, RNU6-752P, LMNB1, LMNB1-DT, MARCHF3, C5orf63, ENSG00000279446, ENSG00000250080, MEGF10, MEGF10-DT, PRRC1, SLC12A2, SLC12A2-DT, FBN2, SLC27A6, ISOC1, ADAMTS19, ENSG00000249421, CHSY3, HINT1, LYRM7, CDC42SE2, RAPGEF6,
FNIP1, ENSG00000273217, ENSG00000279584, ENSG00000234758, MEIKIN, ACSL6, ENSG00000231585, ENSG00000281938, ENSG00000253067, ENSG00000224431, P4HA2, SLC22A4, SLC22A5, MIR3936HG, ENSG00000197536, ENSG00000283782, LINC02863, IRF1, RAD50, KIF3A, CCNI2, SOWAHA, SHROOM1, GDF9, UQCRQ,
AFF4, AFF4-DT, ZCCHC10, ENSG00000287054, HSPA4, ENSG00000279691, AC113410.4, LOC105379178, ENSG00000248245, ENSG00000250244, MIR1289-2, FSTL4, C5orf15, VDAC1, AC008608.2, TCF7, SKP1, PPP2CA, MIR3661, ENSG00000270177, ENSG00000272772, CDKL3, UBE2B, ENSG00000273345, XTBD1,
ENSG00000250564, LINC01843, RNU6-1311P, SAR1B, CAMLG, DDX46, C5orf24, TXNDC15, PCBD2, ENSG00000279799, MTND4P12, MTND5P11, ENSG00000263963, PITX1, AC008406.3, MACROH2A1, AC026691.1, NEUROG1, SLC25A48, IL9, ENSG00000164616, TGFBI, SMAD5, ENSG00000275646, ENSG00000277524,
SMIM32, SPOCK1, MIR874, KLHL3, HNRNPA0, FAM13B, ENSG00000246323, RNU6-1148P, NME5, BRD8, KIF20A, CDC23, GFRA3, CDC25C, ENSG00000120709, KDM3B, REEP2, EGR1, ENSG00000289267, ETF1, ENSG00000289155, SNORD63B, HSPA9, CTNNA1, CTNNA1-AS1,
SIL1, RNU6-572P, ENSG00000280987, SNHG4, MATR3, PAIP2, AC135457.1, SPATA24, DNAJC18, ECSCR, ENSG00000279686, CXXC5, CXXC5-AS1, AC008667.1, AC008667.3, AC008667.4, PSD2, NRG2, PURA, LOC124900193, ENSG00000254363, CYSTM1, PFDN1, HBEGF, AC008438.2,
ANKHD1, ANKHD1-EIF4EBP3, SRA1, APBB3, SLC35A4, MIR6831, ENSG00000283155, TMCO6, IK, NDUFA2, MIR3655, WDR55, DND1, HARS2, HARS1, ZMAT2, VTRNA1-1, ENSG00000292256, VTRNA1-2, VTRNA1-3, PCDHAC1, PCDHAC2, AC010223.1, ENSG00000288892, PCDHB16,
ENSG00000279068, TAF7, ENSG00000288095, PCDHGA11, PCDHGC5, DIAPH1, ENSG00000228737, RELL2, HDAC3, FCHSD1, ARAP3, ENSG00000289478, AC005753.1, AC005753.3, DELE1, PCDH12, GNPDA1, NDFIP1, LINC01844, FGF1, ARHGAP26, NR3C1, LOC105378209, YIPF5, KCTD16,
PRELID2, SH3RF2, GRXCR2, RPL35AP17, ENSG00000239602, LARS1, RBM27, RBM27-POU4F3, POU4F3, TCERG1, PPP2R2B, STK32A, ENSG00000250343, DPYSL3, JAKMIP2-AS1, JAKMIP2, LOC100288484, FBXO38, ENSG00000247199, HTR4, ADRB2, ABLIM3, AFAP1L1, GRPEL2, ENSG00000285736,
PCYOX1L, ENSG00000253618, IL17B, ENSG00000249669, MIR145, CSNK1A1, ARHGEF37, PPARGC1B, SLC26A2, HMGXB3, TIGD6, CSF1R, SLC6A7, CAMK2A, ARSI, TCOF1, ENSG00000286331, RPS14, ENSG00000254333, NDST1, SYNPO, ENSG00000253852, SYNPO-AS2, MYOZ3, ENSG00000250309,
RBM22, DCTN4, SMIM3, IRGM, ZNF300, GPX3, TNIP1, ENSG00000289970, ANXA6, AC008641.1, CCDC69, GM2A, SLC36A2, LOC100420127, SLC36A1, FAT2, LOC105378231, AC011374.1, CLMAT3, SPARC, ATOX1, G3BP1, LOC100652758, GRIA1, MFAP3,
FAM114A2, GALNT10, RN7SL655P, SAP30L, SAP30L-AS1, HAND1, AC026688.2, CIR1P1, LARP1, MIR378H, FAXDC2, CNOT8, GEMIN5, HAVCR2, MED7, CYFIP2, ENSG00000253653, NIPAL4, ENSG00000285868, ADAM19, SOX30, C5orf52, THG1L, LSM11, CLINT1,
EBF1, LINC02202, RNF145, AC134043.2, UBLCP1, ENSG00000288764, IL12B, ENSG00000249738, ADRA1B, PWWP2A, CCNJL, C1QTNF2, ZBED8, SLU7, PTTG1, GABRB2, CCNG1, ENSG00000254186, HMMR, NUDCD2, MAT2B, LOC102546299, TENM2, ENSG00000253978, WWC1,
FBLL1, PANK3, RPL10P9, ENSG00000254192, AC011389.2, ENSG00000248222, ENSG00000279752, SLIT3, LOC124901131, SPDL1, ENSG00000253269, INSYN2B, FOXI1, LOC100128059, LINC01366, KCNIP1, KCNIP1-AS1, ENSG00000253348, RANBP17, TLX3, NPM1, MIR3912, FGF18, FBXW11, ENSG00000288799,
STK10, UBTD2, SH3PXD2B, LINC01944, NEURL1B, DUSP1, ENSG00000288737, AC110011.1, ERGIC1, RPL26L1, RPL26L1-AS1, ATP6V0E1, SNORA74B, CREBRF, BNIP1, ENSG00000253172, NKX2-5, BOD1, ENSG00000253959, ENSG00000253428, LINC01484, LINC01485, CPEB4, NSG2, ENSG00000250256,
MSX2, ENSG00000251670, MIR4634, AC113346.1, LINC01951, DRD1, SFXN1, RN7SKP148, HRH2, CPLX2, OR1X1P, THOC3, AC139491.3, ENSG00000289731, AC139493.2, SIMC1, KIAA1191, ARL10, NOP16, HIGD2A, CLTB, FAF2, RNF44, CDHR2, RN7SL684P,
SNCB, EIF4E1B, AC113391.2, UNC5A, UIMC1, ZNF346, FGFR4, NSD1, RAB24, PRELID1, MXD3, LMAN2, RGS14, GRK6, PRR7, ENSG00000246334, DBN1, ENSG00000248996, PDLIM7, DOK3, DDX41, FAM193B, ENSG00000272459, TMED9, B4GALT7,
AC139795.2, ENSG00000246596, ENSG00000290968, OR1X5P, ENSG00000170089, LOC728554, AC106795.3, AC106795.5, PROP1, N4BP3, RMND5B, NHP2, ENSG00000289726, HNRNPAB, PHYKPL, ENSG00000253698, AC008659.1, COL23A1, CLK4, ZNF354A, ZNF354B, ZFP2, GRM6, ZNF879, ZNF354C,
ADAMTS2, LOC100289470, RUFY1, HNRNPH1, SPATA31J1, CANX, HMGB3P22, MAML1, LTC4S, MGAT4B, SQSTM1, MRNIP, MRNIP-DT, TBC1D9B, ENSG00000285865, RNF130, RASGEF1C, MAPK9, MAPK9-DT, GFPT2, AC034213.1, CNOT6, FLT4, MGAT1, ENSG00000280161,
ZFP62, MIR8089, FOXO1B, OR2V1, OR2V2, LINC01962, ENSG00000250222, ENSG00000250900, TRIM7, AC008443.4, AC008443.9, TRIM41, ENSG00000233937, TRIM52, ENSG00000248275, AC008443.3, LINC03066, DUSP22, ENSG00000287265, IRF4, MARK2P18, EXOC2, ENSG00000271727, AL357054.3, AL033381.3,
FOXQ1, FOXF2, MIR6720, GMDS, GMDS-DT, AL359852.2, LINC02521, LINC01600, MYLK4, WRNIP1, SERPINB1, MIR4645, LOC124906551, SERPINB6, LINC01011, NQO2, NQO2-AS1, ENSG00000271361, ENSG00000288612, RIPK1, ENSG00000272277, BPHL, TUBB2A, LINC02525, TUBB2B,
ENSG00000288840, PSMG4, SLC22A23, PXDC1, ENSG00000270504, FAM50B, TGILR, ENSG00000216657, AL138831.2, ENSG00000288904, PRP4K, AL138831.1, AL136309.4, ECI2, ECI2-DT, AL034376.2, CDYL, CDYL-AS1, RPP40, LYRM4-AS1, PPP1R3G, FARS2, LYRM4, FARS2-AS1, NRN1,
AL031123.2, LOC105374901, AL136361.1, AL158817.1, RREB1, AL355336.1, AL139095.5, SSR1, RIOK1, CAGE1, HNRNPLP1, ENSG00000219993, DSP, DSP-AS1, SNRNP48, TXNDC5, ENSG00000217746, BLOC1S5, BLOC1S5-TXNDC5, EEF1E1, LOC105374910, ENSG00000265818, SLC35B3, ENSG00000285219, TFAP2A-AS2,
MIR5689HG, TFAP2A, ENSG00000183674, ENSG00000229401, ENSG00000238076, GCNT2, PAK1IP1, C6orf52, TMEM14C, TMEM14B, TMEM14B-DT, ENSG00000272162, RNA5SP203, MAK, GCM2, ENSG00000235051, SYCP2L, ELOVL2, ELOVL2-AS1, SMIM13, ERVFRD-1, AL139807.1, NEDD9, TMEM170B, AL022724.2,
HIVEP1, EDN1, PHACTR1, LOC100130357, GFOD1, SIRT5, NOL7, ENSG00000261071, RANBP9, MCUR1, RNF182, CD83, ENSG00000285639, AL353152.2, ENSG00000234261, ENSG00000271888, JARID2, JARID2-AS1, DTNBP1, MYLIP, GMPR, STMND1, RBM24, ENSG00000287559, ENSG00000288812,
CAP2, FAM8A1, ENSG00000286885, NUP153, ENSG00000272269, KIF13A, TPMT, KDM1B, DEK, ENSG00000289097, RNF144B, LNC-LBCS, ID4, MBOAT1, ENSG00000227803, E2F3, AL512380.2, LOC105374971, NRSN1, DCDC2, KAAG1, MRS2, ALDH5A1, KRT8P43, KIAA0319,
TDP2, ACOT13, C6orf62, ENSG00000288851, GMNN, RIPOR2, ASS1P1, KATNBL1P5, CARMIL1, ENSG00000217408, TRIM38, LINC02980, H4C1, H4C2, H2AC4, H1-2, HFE, H4C3, H2BC5, H1-4, ENSG00000289117, ENSG00000291338, H2BC6, ENSG00000283064, H4C4,
H3C4, H2AC7, H2BC7, ENSG00000282988, H4C5, H2BC8, H2AC8, H4C8, ENSG00000289447, LOC101928743, BTN3A2, BTN2A2, BTN3A1, BTN2A3P, BTN3A3, BTN2A1, BTN1A1P1, HCG11, HMGN4, LOC105374988, ABT1, ZNF322, LINC00240, GUSBP2, ENSG00000287966,
H2BC11, H2AC11, H2BC12, ENSG00000290009, ZNF204P, ZNF391, H2BC13, H2AC13, ENSG00000217862, H4C11, H2BC15, H2AC15, ZNF165, AL121944.1, ZSCAN16, AL358933.1, ZSCAN16-AS1, ENSG00000176933, ZSCAN9, ZKSCAN4, ZSCAN26, ENSG00000276302, PGBD1, ZSCAN31, ENSG00000289467,
ENSG00000290051, ZKSCAN3, ZSCAN12, ENSG00000231162, ENSG00000286819, Z98745.2, GPX6, GPX5, SCAND3, SCAND3-AS1, COX8CP1, ENSG00000287279, LINC00533, ENSG00000225173, ENSG00000224157, TRIM27, ENSG00000204709, HCG15, GABBR1, HLA-F, ENSG00000225864, HLA-F-AS1, ENSG00000227758, ENSG00000273340, AL645939.4,
AL645939.5, ENSG00000270896, ENSG00000176998, HLA-V, MCCD1P1, HLA-A, ENSG00000227766, DDX39BP2, PPP1R11, RNF39, TRIM31, TRIM15, TRIM26, HLA-L, TRIM39, HCG18, ENSG00000270604, RPP21, ENSG00000224486, ENSG00000226577, HLA-E, LINC02569, PRR3, GNL1, ABCF1,
ENSG00000290047, PPP1R10, ATAT1, C6orf136, DHX16, PPP1R18, MDC1, TUBB, FLOT1, ENSG00000272273, ENSG00000237923, DDR1, MIR4640, GTF2H4, ENSG00000288473, VARS2, MUCL3, ENSG00000222895, PSORS1C1, CDSN, TCF19, CCHCR1, POU5F1, HCG27, AL662844.4,
HLA-C, ENSG00000288813, ENSG00000229836, MIR6891, HLA-B, ENSG00000271581, ENSG00000228432, AL671883.3, MICA, ENSG00000288587, LINC01149, MICB, MICB-DT, DDX39B, DDX39B-AS1, NFKBIL1, ATP6V1G2, ATP6V1G2-DDX39B, LTA, ENSG00000289406, TNF, LST1, NCR3, AIF1, PRRC2A,
ENSG00000289375, APOM, BAG6, C6orf47, CSNK2B, GPANK1, ENSG00000263020, ABHD16A, ENSG00000204422, ENSG00000255552, DDAH2, MSH5, CLIC1, MSH5-SAPCD1, SAPCD1, VWA7, VARS1, HSPA1A, HSPA1L, ENSG00000289637, HSPA1B, ENSG00000289829, SNORD48, SNHG32, NEU1,
C2, EHMT2, ZBTB12, ENSG00000244255, CFB, SKIC2, NELFE, WHR1, DXO, CYP21A2, TNXB, ATF6B, FKBPL, PPT2, PPT2-EGFL8, LOC100507547, ENSG00000285085, EGFL8, AGPAT1, PBX2, GPSM3, NOTCH4, ENSG00000225914, ENSG00000196301, HLA-DRB5,
HLA-DRB1, HLA-DQA1, TAP2, ENSG00000250264, PSMB8-AS1, PSMB8, PSMB9, TAP1, LINC03219, ENSG00000289559, HLA-Z, BRD2, AL645941.1, HLA-DOA, RPL32P1, HLA-DPA1, COL11A2, SLC39A7, RXRB, MIR219A1, RING1, ENSG00000288751, ENSG00000225463, ENSG00000223457, ENSG00000289975,
B3GALT4, PFDN6, WDR46, RGL2, ENSG00000289100, TAPBP, DAXX, KIFC1, PHF1, CUTA, SYNGAP1, ZBTB9, ENSG00000274259, BAK1, ITPR3, UQCC2, LEMD2, LINC01016, GRM4, HMGA1, ENSG00000288879, SMIM29, SMIM29-AS1, NUDT3, RPS10,
RPS10-NUDT3, PACSIN1, ILRUN, ILRUN-AS1, ATP6V1FP1, BLTP3A, ANKS1A, TCP11, SCUBE3, ZNF76, ENSG00000217004, DEF6, PPARD, ENSG00000227154, FANCE, RPL10A, TEAD3, TULP1, LOC124901310, MIR5690, FKBP5, CLPSL2, CLPSL1, CLPS, LHFPL5,
SRPK1, MAPK14, MAPK13, BRPF3, ENSG00000246982, STK38, SRSF3, CPNE5, PPIL1, C6orf89, PI16, MTCH1, PIM1, TBC1D22B, TMEM217, TMEM217B, ENSG00000286672, RNF8, CMTR1, CCDC167, ENSG00000229559, ZFAND3, ZFAND3-DT, LOC124901525, TFGP1,
BTBD9, GLO1, SAYSD1, KCNK5, KIF6, DAAM2, MOCS1, TUBBP9, LRFN2, ENSG00000237947, TSPO2, NFYA, TREM2, TREML2, ENSG00000225690, NCR2, LINC01276, FOXP4, MIR4641, TFEB, AL365205.4, ENSG00000124593, FRS3, PRICKLE4, TOMM6,
USP49, BYSL, MED20, ENSG00000288721, CCND3, ENSG00000223946, C6orf132, GUCA1A, MRPS10, UBR2, TBCC, BICRAL, RPL7L1, PEX39, CNPY3, ENSG00000287825, ENSG00000231113, GNMT, PEX6, PPP2R5D, PPP2R5D-DT, KLHDC3, MEA1, RN7SL403P, CUL7,
MRPL2, KLC4, PTK7, ENSG00000272170, SRF, CUL9, ENSG00000245261, DNPH1, TTBK1, SLC22A7, CRIP3, RPS2P28, ENSG00000226558, ZNF318, ENSG00000287055, ABCC10, DLK2, TJAP1, POLR1C, LRRC73, YIPF3, XPO5, POLH, MAD2L1BP, GTPBP2,
RSPH9, MRPS18A, AL136131.2, VEGFA, AL136131.3, LOC105375070, LINC01512, LINC03040, SCIRT, ENSG00000231881, ENSG00000183239, TMEM63B, MRPL14, SLC29A1, HSP90AB1, SLC35B2, TMEM151B, DRC5, AARS2, SPATS1, CDC5L, SUPT3H, CLIC5, ENPP4, AL035701.1,
ENPP5, RCAN2, RCAN2-DT, CYP39A1, SLC25A27, PLA2G7, ANKRD66, TNFRSF21, CD2AP, ENSG00000270761, ENSG00000164393, ADGRF4, CENPQ, MMUT, C6orf141, MCM3, EFHC1, PAQR8, TRAM2, TRAM2-AS1, ENSG00000216775, LOC730101, GSTA2, GSTA1, GSTA4,
RN7SK, LOC128092246, FBXO9, LOC128031835, MIR5685, ELOVL5, GCLC, KLHL31, LRRC1, LRRC1-DT, SACK1B, HCRTR2, HMGCLL1, ENSG00000220725, COL21A1, DST, ENSG00000231441, BEND6, KIAA1586, ZNF451, BAG2, ENSG00000226803, RAB23, PRIM2, LINC00680,
LOC101927293, ENSG00000283352, ENSG00000218048, PTP4A1, AL135905.1, LOC128125822, ENSG00000262651, PHF3, ADGRB3, ENSG00000230910, LOC127898563, LMBRD1, COL19A1, FAM135A, FAM135A-AS1, SDHAF4, SMAP1, B3GAT2, OGFRL1, ENSG00000279289, LINC00472, RIMS1, KCNQ5, ENSG00000285844, KHDC1,
KHDC1-AS1, ENSG00000243501, KHDC3L, MTO1, EEF1A1, ENSG00000229862, SLC17A5, CD109, CD109-AS1, COL12A1, COX7A2, CDC50A, TMEM30A-DT, RNU1-34P, SENP6, MYO6, RNU6-155P, HTR1B, IRAK1BP1, PHIP, AL356776.2, HMGN3, HMGN3-AS1, ENSG00000231533, LCA5,
AL391840.3, SH3BGRL2, ELOVL4, LOC124901351, TTK, BCKDHB, TENT5A, IBTK, TPBG, ENSG00000286875, UBE3D, DOP1A, PGM3, RWDD2A, ME1, PRSS35, SNAP91, RIPPLY2, AL139232.1, CYB5R4, ENSG00000230852, MRAP2, CEP162, TBX18, NT5E,
SNX14, SYNCRIP, ENSG00000271793, PKMP3, SNHG5, ENSG00000217769, ENSG00000220240, HTR1E, ZNF292, LOC124901355, ENSG00000111850, GJB7, ENSG00000213204, CFAP206, SLC35A1, RNU6-444P, ORC3, RARS2, AKIRIN2, CNR1, RNGTT, ENSG00000280277, ENSG00000289931, PNRC1, PNRC1-DT,
SRSF12, PM20D2, PM20D2-AS1, GABRR1, UBE2J1, RRAGD, ANKRD6, ENSG00000237027, MDN1, CASP8AP2, BACH2, ENSG00000260271, MAP3K7, EPHA7, ENSG00000287683, ENSG00000289081, FUT9, FUT9-DT, UFL1, ENSG00000233797, GPR63, NDUFAF4, KLHL32, MMS22L, MIR2113HG,
POU3F2, FBXL4, FAXC, PNISR, ENSG00000228506, USP45, TSTD3P, CCNC, MCHR2, MCHR2-AS1, SIM1, ASCC3, ENSG00000260000, GRIK2, R3HDM2P2, HACE1, ENSG00000271099, LIN28B, LIN28B-AS1, ENSG00000290011, POPDC1, POPDC1-AS1, POPDC3, PREP, ENSG00000286084,
ENSG00000284999, PRDM1, ATG5, CRYBG1, AL356859.1, RTN4IP1, QRSL1, CD24, MTRES1, BEND3, PDSS2, SOBP, SEC63, ENSG00000272476, OSTM1, OSTM1-AS1, NR2E1, SNX3, ENSG00000286562, Z98742.1, AFG1L, ENSG00000287044, ARMC2, SESN1, CEP57L1,
CD164, AL359711.2, SMPD2, PPIL6, MICAL1, ZBTB24, ZBTB24-DT, FIG4, AK9, GPR6, ENSG00000286691, WASF1, CDC40, DDO, LOC100420531, CDK19, AMD1, GTF3C6, RPF2, SLC16A10, SLC60A2, SLC60A2-DT, REV3L, TRAF3IP2-AS1, TRAF3IP2,
FYN, FYN-DT, CCN6, ENSG00000237234, LAMA4, AL357514.1, LOC124901497, ENSG00000236347, LINC02541, HDAC2, ENSG00000228624, HS3ST5, DNAJA1P4, NT5DC1, LOC124901385, DSE, TSPYL1, RWDD1, ENSG00000289304, ZUP1, KPNA5, RFX6, VGLL2, DCBLD1, GOPC,
NUS1, ENSG00000289372, SLC35F1, CEP85L, ASF1A, MCM9, AL137009.1, FAM184A, MAN1A1, AL078600.1, TBC1D32, GJA1, HSF2, PKIB, SMPDL3A, CLVS2, AL591428.1, NKAIN2, RNF217, TPD52L1, HDDC2, LOC102723341, HEY2, HEY2-AS1, NCOA7,
HINT3, RNA5SP216, TRMT11, CENPW, RSPO3, RNF146, ECHDC1, KIAA0408, ENSG00000227945, PTPRK, ENSG00000289190, ARHGAP18, L3MBTL3, SAMD3, TMEM200A, EPB41L2, AKAP7, ENSG00000289262, MED23, ENPP3, ENPP1, CCN2, LINC01013, ENSG00000280155, MOXD1,
STX7, TAAR8, SLC18B1, RPS12, SNORD101, EYA4, ENSG00000223586, TCF21, TARID, TBPL1, LOC128092253, SLC2A12, ENSG00000287413, SGK1, ENSG00000220378, LINC01010, AL121970.1, ALDH8A1, HBS1L, LOC124901405, MYB, AL023693.1, AHI1, AHI1-DT, PDE7B,
ENSG00000277973, PDE7B-AS1, MTFR2, BCLAF1, LOC124901408, MAP7, MAP7-AS1, MAP3K5, PEX7, SLC35D3, IL20RA, IFNGR1, OLIG3, TNFAIP3, ENSG00000237499, PERP, ARFGEF3, HEBP2, ENSG00000215878, NHSL1, LOC124900217, CCDC28A, CCDC28A-AS1, REPS1, ABRACL,
HECA, AL031772.1, TXLNB, CITED2, ENSG00000234147, VTA1, NMBR, ADGRG6, HIVEP2, ENSG00000232618, AIG1, ENSG00000229017, TUBB8P2, PEX3, ADAT2, RNA5SP221, FUCA2, PHACTR2, ENSG00000257065, LTV1, PLAGL1, SF3B5, STX11, UTRN, EPM2A,
AL023806.1, FBXO30, EPM2A-DT, SHPRH, GRM1, RAB32, ADGB, ADGB-DT, ENSG00000289851, STXBP5-AS1, STXBP5, SAMD5, AL513164.1, SASH1, UST, ENSG00000219487, TAB2, ZC3H12D, PPIL4, GINM1, KATNA1, LATS1, LOC645967, PCMT1, LRP11,
RAET1E-AS1, RAET1E, ENSG00000285991, RAET1G, ENSG00000216621, ULBP2, ULBP1, ENSG00000219298, ENSG00000231120, RAET1K, RAET1L, RAET1M, ULBP3, PPP1R14C, ENSG00000201628, PLEKHG1, AL450344.3, MTHFD1L, AKAP12, ZBTB2, DCPH1, RMND1, CCDC170, ESR1, SYNE1-AS1,
SYNE1, LINC02840, FBXO5, AL080276.2, MTRF1L, RGS17, OPRM1, IPCEF1, CNKSR3, AL357075.3, ENSG00000288520, LOC101928868, ENSG00000275419, MTRES1P1, RPS4XP8, RPL31P29, SCAF8, TIAM2, TFB1M, SNORD28B, LOC115308161, MIR4466, ENSG00000218596, ARID1B, ENSG00000288910,
ENSG00000233044, TMEM242, ENSG00000271040, SNX9, SYNJ2, SERAC1, GTF2H5, AL360169.1, TMEM181, ENSG00000218226, DYNLT1, EZR, AL627422.2, LINC02901, RSPH3, TAGAP-AS1, LOC124901449, FNDC1, FNDC1-AS1, SOD2, WTAP, ACAT2, SOD2-OT1, IGF2R, SLC22A3,
LPAL2, AL109933.5, LOC102724087, MAP3K4, MAP3K4-AS1, AGPAT4, ENSG00000286805, PACRG, PRKN, QKI, ENSG00000270419, AL137005.1, C6orf118, ENSG00000112541, LINC00602, TBXT, LNCDAT, ENSG00000280991, LOC107986669, SFT2D1, LOC100289495, MPC1, ENSG00000261420, MIR1913, RPS6KA2,
RNASET2, ENSG00000249141, CEP43, Z94721.1, ENSG00000272980, Z94721.3, AL121935.2, GPR31, ENSG00000166984, TTLL2, TCP10L3, ENSG00000287594, LINC02487, ENSG00000146521, AL009178.3, LINC01558, AFDN, ENSG00000229921, FRMD1, ENSG00000237987, AL606970.1, SMOC2, THBS2, AL009176.1, WDR27,
C6orf120, ENSG00000285733, PHF10, AL354892.1, AL354892.2, ERMARD, DYNLT2, AL596442.4, LOC101929614, LOC102724511, LOC105378153, RPL12P23, FAM120B, AL031259.1, LOC101929756, ENSG00000287883, LINC03014, LINC03015, AC093627.7, FAM20C, AC093627.3, ENSG00000249852, LOC105375118, AC188617.2, PDGFA-DT,
PRKAR1B-AS2, PRKAR1B-AS1, PRKAR1B, DNAAF5, SUN1, GET4, ADAP1, COX19, AC073957.1, GPR146, AC073957.2, ENSG00000224079, GPER1, CHLSN, ZFAND2A, ZFAND2A-DT, UNCX, INTS1, TMEM184A, ENSG00000205971, ELFN1-AS1, MAD1L1, NUDT1, MRM2, ENSG00000286192,
SNX8, EIF3B, ENSG00000230914, CHST12, GRIFIN, LFNG, BRAT1, IQCE, TTYH3, AMZ1, GNA12, CARD11, AC024028.1, SDK1, SDK1-AS1, AC072054.1, FOXK1, AC092428.1, AP5Z1, ENSG00000287541, RADIL, MMD2, RNF216P1, RBAK, RBAK-RBAKDN,
RBAKDN, WIPI2, SLC29A4, ENSG00000188365, AC093620.1, TNRC18, AC092171.4, LINC02983, AC092171.2, MIR589, FBXL18, ACTB, AC006483.2, RNF216-IT1, RNF216, ENSG00000235944, ENSG00000291099, CCZ1, AIMP2, PMS2, EIF2AK1, AC004895.1, USP42, CYTH3, FAM220A,
SMIM10L3, RAC1, DAGLB, KDELR2, GRID2IP, ZDHHC4, INTS15, LOC124901582, ZNF853, ZNF316, ZNF12, ENSG00000290835, CCZ1B, ENSG00000243531, C1GALT1, RPA3, UMAD1, ENSG00000283549, GLCCI1, ENSG00000233108, ICA1, ENSG00000229970, ENSG00000244239, NXPH1, COXFA4,
AC007029.1, PHF14, THSD7A, TMEM106B, VWDE, SCIN, LOC107986768, ARL4A, ENSG00000230879, ETV1, DGKB, CRPPA, ANKMY2, BZW2, TSPAN13, AHR, LOC101927609, ENSG00000283321, SNX13, ENSG00000279048, HDAC9, TWIST1, AC003986.3, TMEM196, ITGB8,
SP8, ENSG00000285592, SP4, ENSG00000290069, DNAH11, CDCA7L, RAPGEF5, IL6, SNHG26, HYCC1, KLHL7, ENSG00000230658, MALSU1, RNU7-143P, IGF2BP3, ENSG00000289109, TRA2A, CCDC126, FAM221A, AC006026.3, PALS2, GSDME, OSBPL3, CYCS, SPMIP4,
AC091705.1, MIR148A, ENSG00000288962, NFE2L3, CBX3, HNRNPA2B1, SNX10, SNX10-AS1, LINC02981, SKAP2, HOXA1, HOTAIRM1, ENSG00000276528, ENSG00000253552, HOXA4, HOXA3, HOXA5, HOXA6, ENSG00000273433, HOXA7, HOXA10, HOXA11, HOXA11-AS, ENSG00000273961, ENSG00000276496,
ENSG00000278334, ENSG00000277966, ENSG00000278592, HOXA13, ENSG00000243766, ENSG00000276609, AC004080.1, EVX1-AS, HIBADH, TAX1BP1, TAX1BP1-AS1, JAZF1, ENSG00000234336, CREB5, AC005013.1, CPVL-AS2, CPVL-AS1, LOC128966558, CPVL, CHN2, AC004593.2, ENSG00000288973, ENSG00000225264, DPY19L2P3, WIPF3,
SCRN1, ENSG00000227014, PLEKHA8, ENSG00000283618, MTURN, ZNRF2, NOD1, GGCT, ENSG00000196295, AC005154.3, ENSG00000281039, GARS1, CRHR2, MINDY4, AQP1, ADCYAP1R1, PDE1C, AC018637.1, LSM5, AVL9, ENSG00000237004, KBTBD2, RP9P, FKBP9, NT5C3A,
BBS9, RP9, ENSG00000228015, BMPER, DPY19L1, DPY19L2P1, TBX20, ENSG00000289335, AC009531.1, HERPUD2, HERPUD2-AS1, SEPTIN7, SEPTIN7-DT, EEPD1, ENSG00000234457, MATCAP2, ANLN, AC006960.2, ELMO1, SFRP4, EPDR1, STARD3NL, ENSG00000231916, TRGV1, AMPH,
VPS41, YAE1-DT, YAE1, RALA, AC004837.4, ENSG00000188185, ENSG00000226220, LOC100422519, ENSG00000233225, CDK13, ENSG00000259826, MPLKIP, SUGCT, GLI3, ENSG00000290065, C7orf25, PSMA2, MRPL32, ENSG00000256646, HECW1, AC005537.1, RNU7-35P, LOC124901619, STK17A, BLVRA,
MRPS24, URGCP, URGCP-MRPS24, UBE2D4, POLR2J4, ENSG00000273432, ENSG00000290872, LINC00957, ENSG00000285596, ENSG00000290758, MIR6838, POLM, POLD2, MYL7, GCK, YKT6, CAMK2B, NUDCD3, DDX56, TMED4, AC004938.2, OGDH, ZMIZ2, PPIA, H2AZ2,
H2AZ2-DT, PURB, AC004854.2, AC004847.1, MYO1G, SNHG15, CCM2, NACAD, FASTKD4, RAMP3, ENSG00000289251, SEPTIN7P2, ENSG00000291208, IGFBP1, IGFBP3, LOC730338, LINC03211, TNS3, LINC02902, HUS1, C7orf57, UPP1, VWC2, IKZF1, FIGNL1,
ENSG00000290114, DDC, GRB10, AC004830.2, COBL, ENSG00000288798, SEC61G, SEC61G-DT, ENSG00000218586, EGFR, ENSG00000280890, LANCL2, VOPP1, FKBP9P1, ENSG00000275875, ZNF713, ENSG00000249773, MRPS17, NIPSNAP2, CCT6A, PSPH, SUMF2, PHKG1, CHCHD2, LINC02848,
AC092634.4, ZNF736, ZNF138, ZNF273, AC073210.3, ERV3-1, ENSG00000239985, CCT6A3P, INTS4P1, ENSG00000237026, ENSG00000289108, ENSG00000282381, ENSG00000226767, ENSG00000272693, LINC03006, VKORC1L1, GUSB, ASL, CRCP, ENSG00000290090, TPST1, LINC00174, LINC03011, ENSG00000177418, ENSG00000232491,
RABGEF1P1, KCTD7, ENSG00000284461, LOC100996437, ENSG00000289015, RABGEF1, AC027644.3, ENSG00000289177, GTF2IRD1P1, TMEM248, TYW1, ENSG00000291153, PMS2P4, AUTS2, TYW1B, SBDSP1, POM121, AC211476.2, PMS2P7, STAG3L3, GTF2IP4, SPDYE10, FZD9, BAZ1B, BCL7B,
TBL2, AC005089.1, VPS37D, BUD23, DNAJC30, STX1A, ENSG00000225969, ABHD11, CLDN3, METTL27, ELN, ELN-AS1, LIMK1, EIF4H, LAT2, RFC2, CLIP2, ENSG00000287815, GTF2IRD1, AC211433.2, GTF2I, ENSG00000277072, ENSG00000289346, ENSG00000290833, RCC1L,
GTF2IRD2B, ENSG00000242073, POM121C, PMS2P3, HIP1, RHBDD2, POR, MIR4651, TMEM120A, STYXL1, MDH2, SRRM3, HSPB1, ENSG00000289059, YWHAG, SSC4D, DTX2, UPK3B, LINC03009, POMZP3, ENSG00000186704, CCDC146, ENSG00000214439, ENSG00000291121, CCDC146-AS1,
GSAP, ENSG00000273341, PTPN12, RSBN1L, APTR, PHTF2, TMEM60, ENSG00000232756, MAGI2-AS3, MAGI2, GNAI1, SEMA3C, AC005008.2, HGF, CACNA2D1, PCLO, ENSG00000230617, SEMA3A, SEMA3D, GRM3, ELAPOR2, AC004023.1, DMTF1, DMTF1-AS1, TMEM243,
CROT, TP53TG1, ENSG00000273623, ENSG00000276185, ABCB4, ABCB1, RUNDC3B, DBF4, SLC25A40, ADAM22, SRI, AC003991.1, ZNF804B, DPY19L2P4, STEAP1, STEAP2, STEAP2-AS1, CFAP69, ENSG00000289836, FAM237B, ENSG00000105793, ENSG00000280440, CLDN12, ENSG00000273299, CDK14,
AC002456.1, FZD1, NIPA2P1, AKAP9, CYP51A1, CYP51A1-AS1, ANKIB1, KRIT1, ENSG00000285953, ENSG00000289027, GATAD1, TMBIM7P, PEX1, RBM48, FAM133B, CDK6, CDK6-AS1, VPS50, CALCR, GNGT1, TFPI2, ENSG00000234695, GNG11, BET1, AC003092.1,
CASD1, SGCE, PEG10, PPP1R9A, PON2, LOC107986822, PDK4, ENSG00000231170, DYNC1I1, ENSG00000279067, SLC25A13, SEM1, DLX6, DLX5, SDHAF3, TAC1, ASNS, ENSG00000284627, CCZ1P1, ENSG00000284707, LMTK2, BHLHA15, TECPR1, BRI3, BAIAP2L1
